Organism: Xenopus tropicalis
Source: Gene Ontology annotations
Aspect: biological process
Evidence codes: IBA biological aspect of ancestor; IEA electronic annotation

Genes annotated directly (3):
- ednrb2 (endothelin receptor B subtype 2): acts upstream of or within, IEA | involved in, IBA
- ednra (endothelin receptor type A): acts upstream of or within, IEA | involved in, IBA
- ednrb (endothelin receptor type B): acts upstream of or within, IEA | involved in, IBA

Genes annotated directly: acts upstream of or within, IEA (6):
bdkrb2 htr1b htr1d htr2b htr7 htr7l

Further genes annotated to more specific terms (3):
edn2 edn1 edn3

GO term: vasoconstriction
A decrease in the diameter of blood vessels, especially arteries, due to constriction of smooth muscle cells that line the vessels, and usually causing an increase in blood pressure.
Identifier: GO:0042310
Synonyms: negative regulation of blood vessel size
Parent terms: is a blood vessel diameter maintenance
Child terms with annotated genes: vascular associated smooth muscle contraction (3)
